Organism: Canis lupus familiaris
Source: Gene Ontology annotations
Aspect: cellular component
Evidence codes: IBA biological aspect of ancestor; IEA electronic annotation

Genes annotated directly (3):
- KCTD8 (potassium channel tetramerization domain containing 8): is active in, IBA; IEA
- STX1B (syntaxin 1B): is active in, IBA; IEA | located in, IEA
- CDH2 (cadherin 2): located in, IEA

Genes annotated directly: is active in, IEA (9):
- NTNG2 (netrin G2)
- CACNA2D3 (calcium voltage-gated channel auxiliary subunit alpha2delta 3)
- CPLX3 (complexin 3)
- LPAR2 (lysophosphatidic acid receptor 2)
- CACNA1A (calcium voltage-gated channel subunit alpha1 A)
- FZD3 (frizzled class receptor 3)
- CACNA1D (calcium voltage-gated channel subunit alpha1 D)
- ITGA3 (integrin subunit alpha 3)
- HCN1 (hyperpolarization activated cyclic nucleotide gated potassium channel 1)

Genes annotated directly: is active in, IBA | located in, IEA (5):
LRFN3 OTOF STX11 STX19 STX2

Genes annotated directly: is active in, IBA (5):
NRXN3, KCTD16, KCTD12, KCTD21, NRXN2

GO term: presynaptic active zone membrane
The membrane portion of the presynaptic active zone; it is the site where docking and fusion of synaptic vesicles occurs for the release of neurotransmitters.
Identifier: GO:0048787
Synonyms: active zone plasma membrane; active zone pre-synaptic plasma membrane; active zone presynaptic plasma membrane; pre-synaptic active zone membrane
Parent terms: is a synaptic membrane; part of presynaptic membrane; part of presynaptic active zone
